Organism: Canis lupus familiaris
Source: Gene Ontology annotations
Aspect: molecular function
Evidence codes: IBA biological aspect of ancestor; IEA electronic annotation

Genes annotated directly (2):
- CAT: enables, IEA; IBA
- GPX7 (glutathione peroxidase 7): enables, IEA

GO term: catalase activity
Catalysis of the reaction: 2 H2O2 = O2 + 2 H2O.
Identifier: GO:0004096
Synonyms: catalase reaction
Parent terms: is a peroxidase activity
